# TH-deficient dopa-responsive dystonia

Organism: Homo sapiens
Source: GenCC gene-disease validity submissions

Genes (2):
- TH (tyrosine hydroxylase): definitive (autosomal recessive, Ambry Genetics); strong (autosomal recessive, Labcorp Genetics (formerly Invitae)) PMID:7715703 PMID:10407773; supportive (autosomal recessive, Orphanet); definitive (autosomal recessive, G2P) PMID:7814018 PMID:8528210
- TSPOAP1 (TSPO associated protein 1): supportive (autosomal recessive, Orphanet) PMID:33539324

Identifier: MONDO:0011551
